# ARID2 (AT-rich interaction domain 2)

Organism: Homo sapiens
Source: ChEA3 tissue library, adipose
Content: genes co-expressed with the factor in samples of this tissue

Co-expressed genes (300):
APC, MACF1, HELZ, CNOT1, HIPK1, USP9X, NFAT5, USP34, NIPBL, MIDEAS, SCAF8, SHPRH, KMT2C, NCOA2, SIK3, ANKRD17, NBEAL1, UBN2, BAZ2B, VCPIP1, HUWE1, ZBTB37, GOLGA2P5, ERBIN, BIRC6,
DDHD1, HOOK3, ZBED6, ZEB2, CHD9, MED13, SMG1, HERC1, NOL9, DOP1A, UBR5, MYCBP2, ZCCHC2, ZMYM2, SON, MBD5, TLK2, ATAD2B, ZNF471, AGO3, HDAC4, JMJD1C, UTRN, KDM6A, FRYL,
LATS1, SERBP1P6, KAT6A, MKRN5P, DELEC1, KIF1B, ADAM32, CCDC171, ZNF407, NCBP1, SYNE2, CCDC169, ASH1L, BLTP1, BPTF, RORA, ANKRD44, PHF3, KDM5A, ALMS1, USP24, KMT2A, WDFY3, RBMS3, BDP1,
DDX50P1, ARHGAP5, TIGD1, HIVEP2, LPP, LHFPL5, SPTLC3, CPLANE1, VPS13D, RIF1, USF3, TUT4, ZNF43, FCRL5, ZNF292, ARFGEF1, ZNF528, ZNF800, TRIP12, CRYBG3, NF1, KIAA0825, ARID1B, FBXO15, CEP350,
ZNF430, RP11-15J10.8, RP11-705C15.2, CCDC144BP, CTD-2265D6.2, CENPC, TNRC6B, BOD1L1, INO80D, PHC3, SBNO1, GAPVD1, BRWD3, ARID1A, RP11-536C10.3, ATF7IP, HNRNPRP1, RP11-226E21.4, BRWD1, VPS13C, RABGAP1L, ERVW-1, MAGI3, NR3C2, BMPR2,
PDS5B, RP11-9J18.1, PCDH9, ZKSCAN1, AP002962.1, RP11-454F8.2, DGKH, NOTCH2NLA, TRAPPC3L, ZNF91, BRAF, RP11-449H3.3, PCDHA4, LCOR, SCAPER, RP11-386I23.1, MPV17L, AKAP9, KIF2A, SLC12A6, AGO1, SLFN12L, RP11-749H20.3, ACOT11, BRD10,
TSPAN19, AKAP11, DDX3P1, ZNF236, RALGAPA1, ZNF510, EMSY, FBXL2, CSPP1, HIPK3, XRCC2, SMG1P3, NBEA, RLIMP1, XRN1, RNF113B, TYRO3P, RP1-76C18.1, IQGAP1, SLC24A1, CHP2, CREBRF, ABCA6, TECRL, DDX6,
POTEC, STRN, DMD, RNF213, LYST, EPPIN, SETD5, ZNF141, CFAP69, LCLAT1, CHD6, RP11-274B21.1, ZNF445, TTN, RP11-646I6.3, TPH2, CCSER1, EEF1DP3, UBR2, ATRX, CCDC141, NRIP1, TULP4, CBL, NFX1,
ZNF207, IGFL4, MLANA, RDH16, MARK3, SOX6, NFIA, SMAD2, RANBP2, ARHGAP10, KANSL1, RAPGEF6, STK3, TAS2R30, ASXL2, RP11-484L7.2, CLOCK, ZNF609, CHD7, ADGB, AP000769.1, PURA, CTC-281F24.3, MAK, RP11-124L9.2,
EFCAB6, TSC22D2, RSF1, FMO5, CNTRL, ERCC6L2, SERPINA10, MGA, CTCFL, ZFC3H1, VPS13B, TMPRSS4, DIP2C-AS1, RP11-453N18.1, HERC2, POU2F1, STON2, RP11-296O14.2, RLF, NCOR1, CDC42BPA, MON2, PLEKHA5, ACSM2A, WNK1,
SZT2, SPATA6L, SETP10, CEP85L, ACSBG1, DOCK4, RP11-47I22.4, SNRPGP4, CFL1P1, CDK12, LRIG2, CTD-2554C21.2, KCNV1, SLC22A25, HMBOX1, CUL3, GDAP2, ZNF264, TRIP11, SRMP2, TMEM14EP, RP11-393I2.2, NPAT, ST8SIA1, DMXL1,
ASB4, RBM33, CLASP2, AC092881.1, PCM1, SPATA31G1, DNAH6, ZFYVE16, PLCXD2, GPX2, ZFHX4, SHOC1, SPATA6, FBXL20, LOC100421166, RP11-1264N5.1, MDM4, ZNF480, TAS2R13, TEX35, ZNF148, DLC1, CCDC30, VPS13A, SCLT1
